# E2F1 (E2F transcription factor 1)

Organism: Homo sapiens
Source: ChEA3 tissue library, adipose
Content: genes co-expressed with the factor in samples of this tissue

Co-expressed genes (300):
ASF1B, TCF19, UBE2T, TYMS, DTL, PTTG1, MCM4, CDT1, MCM2, PBK, UBE2C, MYBL2, MELK, CENPM, TROAP, E2F8, RAD54L, FOXM1, GTSE1, CDK1, CCNB2, KIFC1, CDC6, HMMR, ZWINT,
CENPU, RIBC2, KIF11, CKAP2L, CDCA8, ORC1, SPAG5, PRC1, TPX2, MKI67, KPNA2, SACK1D, CEP55, CDCA5, KIF2C, NCAPD2, HASPIN, TRIP13, PLK1, FANCA, BUB1, SKA3, ATAD2, PLK4, CENPA,
ANLN, GINS2, KIF4A, TK1, KIF15, AURKA, NUSAP1, DEPDC1, KIF23, TACC3, NEIL3, HJURP, RRM2, PIMREG, TOP2A, TTK, RAD51AP1, FEN1, FANCI, RFC2, PKMYT1, CDC25C, NUF2, TEDC2, CENPO,
RAD51, FBXO5, CDC20, NCAPG, EME1, NEK2, RMI2, KIF20A, MCM5, CDC25A, CCNA2, CDCA4, ESPL1, POLE2, PCNA, DEPDC1B, CDC45, GBX2, CCNB1, DYNC2I2, ZNF367, CENPH, PRR11, DLGAP5, DIAPH3,
CENPF, LMNB2, BLM, LMNB1, WDHD1, ERCC6L, GPR19, KIF18A, RACGAP1, POC1A, FANCG, RFC5, CSE1L, DDIAS, GAPDH, POLA2, KIF22, TIMELESS, RUMY3, KIF14, SHCBP1, JPT2, MCM10, NCAPD3, CDCA7,
WRAP53, ZWILCH, TUBB, CDCA2, TUBG1, CENPE, PSRC1, KNSTRN, CKS2, ZNF488, ATP5MC1P4, EXO1, HOXD11, MTFR2, SLBP, CENPK, UBE2S, MCM6, PARPBP, ZNF887P, MND1, TMSB15A, INCENP, KIF18B, RUMY2,
GMNN, MAD2L1, TUBB4B, CIP2A, ACTB, ACOT7, STIP1, LIG1, TFDP1, RP11-57B24.1, BUB1B, DNMT1, RRM1, ELOVL2, CENPS-CORT, AC006011.4, ARHGAP11A, ALYREF, TPI1, CCNE2, CKAP2, TICRR, CENPW, SMC4, KIF24,
POLQ, RAD54B, RANGAP1, PHF19, KNL1, ZNF732, CALR, TEX15, ENO1, RECQL4, NCAPG2, RP11-564D11.3, PRIM1, APOBEC3B, HDGF, CDC7, HOXD10, UBA52P6, DBF4, GPRIN1, CIT, MCM3, MIS18A, KIF20B, STMN1,
GINS1, SMIM45, NRM, UHRF1, H2AZ1, XRCC6, AC243687.1, ACRV1, MCM7, HPDL, ASPM, C1QL4, TAF7L, TP73, ECT2, JPT1, PFN1, HMGB3, FAM81A, RUMY4, EIF5A, THOC3, PRPF19, POLD1, CLSPN,
ILF2, BORA, CFL1, BRIP1, CTD-2116N17.1, TUBA1B, NCAPH, FOSL1, RP11-381E24.1, CEP72, SNRPB, NUP188, CDKN3, PKM, TUBA1C, CERS1, SMARCB1, LRRC59, RFC4, REEP4, RHEBL1, PGAM1, PSMD2, E2F7, RFWD3,
HS3ST6, CCDC137, RELL2, TOMM34, EFTUD2, PPP1CA, TAF6, SF3B4, WDR54, PPIA, HMGA1, HMSD, MICB, MAD2L2, CDK2, NSD2, FANCB, RNASEH2A, POLE3, SPINDOC, CANT1, THAP10, C21orf58, SMC2, RAN,
DSN1, MASTL, GPR3, ERFE, CCDC34, PTBP1, ANKRD2, SAE1, DNAAF5, GANAB, NDC1, HYLS1, RBBP8, FBXO43, CAB39P1, CCT6A, PHLDA2, PAICS, TMEM106C, CCNE1, KCTD5, CKAP5, NPPB, PPM1G, MANF
